# PMC8282271-ACEL-20-e13362-s003.docx-5-REL REL

Organism: Homo sapiens
Source: Enrichr library Rummagene transcription factors
Set type: gene sets mined from supplementary tables of open-access papers
Resource: https://rummagene.com/

Genes (16):
- TLR2 (toll like receptor 2)
- TNFRSF1A (TNF receptor superfamily member 1A)
- SHC2 (SHC adaptor protein 2)
- TLR4 (toll like receptor 4)
- TNFRSF1B (TNF receptor superfamily member 1B)
- RPS6KA1 (ribosomal protein S6 kinase A1)
- RELB (RELB proto-oncogene, NF-kB subunit)
- SOCS3 (suppressor of cytokine signaling 3)
- SHC1 (SHC adaptor protein 1)
- RELA (RELA proto-oncogene, NF-kB subunit)
- SLC41A1 (solute carrier family 41 member 1)
- SH2B1 (SH2B adaptor protein 1)
- SH2B2 (SH2B adaptor protein 2)
- SNCA (synuclein alpha)
- YWHAZ (tyrosine 3-monooxygenase/tryptophan 5-monooxygenase activation protein zeta)
- TFCP2 (transcription factor CP2)

Study: PMC8282271
